Organism: Homo sapiens
Source: ChEA3 tissue library, pancreas
Content: genes co-expressed with the factor in samples of this tissue

Co-expressed genes (300):
ZNF430, ZNF383, TAF8, CFAP54, ZNF426, SLC1A6, LRRC74B, ZNF674, ZNF506, SPN, USP8, CCDC30, GPR155, GABPB2, SIGLEC10, ZNF611, IGSF6, ZNF765, ZNF480, ZNF101, MIPOL1, MACROD2, ZNF70, CYSLTR1, NEDD4,
INPP5B, MDM4, GPALPP1, CCDC180, THUMPD1, ZC3H8, CCL16, ZNF665, TMEM116, CTB-134H23.3, ZC3H12D, TCEANC2, C5AR2, ZNF490, OPHN1, METTL2B, AP4S1, EFHC1, GYG2P1, TMEM212, ZNF675, IL12RB1, ADGRD2, ZNF556, ZNF527,
ZNF273, ZNF37BP, TMEM192, ASPA, SFXN2, HLA-DQA1, DRAXIN, FCAR, TMEM45A, RPS6KA5, BCLAF3, KIF6, PDE6A, ZNF225, TSPAN10, RNF125, NIBAN3, CHD9, CCDC144A, LRRC57, USP33, HTN3, ADAM32, ASB3, ZNF814,
ZBTB8A, C9orf85, ZBTB8B, CFAP74, ZNF493, C4orf36, ZNF713, CA5A, ZNF891, ZNF141, IGHVII-30-43, N4BP2L2, CCDC122, HYKK, NANOG, HTN1, ODF2L, ZNF26, SAG, FAM227A, AC073065.3, GPR137C, USHBP1, CATSPERG, RPAP2,
CFAP97D1, ZNF347, ZNF557, FAM221A, RP1-76C18.1, RP11-484L7.2, CHST12, ZNF234, RHBG, ZNF793, SFT2D2, LILRA2, PEAK1, NOPCHAP1, TRIM73, REDIC1, OR7D2, TPM3P9, SEPTIN7P2, EFCAB6, PRDM5, ZNF91, ZNF429, IL21R, CA5B,
MORN3, PPP5D1P, ZNF791, ABCB5, GTF2IRD2, TCF23, LILRB4, TMEM266, CCDC169, COL28A1, HERC2P8, LDHAL6CP, CNKSR3, POU5F2, HERC2P5, SHPRH, LY9, ZNF568, NMNAT1, EPB41L4A, TPRXL, WHAMMP3, C2orf92, RP11-111M22.2, ZNF37A,
MORC4, SCIMP, KCNG4, FAM228B, CYP4F8, SULT1B1, CDKL5, RILPL1, HAMP, CFLAR, FRK, KPNA5, MYLK3, ZNF224, ZNF280D, CRX, ARSG, ORC4, SLFN12L, ASTN2, ZNF605, RP11-307A17.2, CROCCP3, DPY19L2P2, AC073333.1,
DRC8, DNAAF1, ZNF440, LINS1, ABRAXAS1, PRSS40A, KLHL6, HINFP, ABHD1, SLC24A4, COLEC12, MTRFR, CTC-281F24.3, MDS2, WDPCP, BRWD1, GSG1, ZNF233, STRC, ZNF431, SLC35E3, RFTN2, CYP1A2, CRYBB2P1, ZNF8,
PUS7L, LRIG2, INSL6, AC004813.1, TTC16, NPFFR1, SDCCAG8, RP11-308D16.2, SGK3, SLC51A, LYPD5, PABIR3, ZNF471, ZBTB37, RP11-749H20.3, SLC52A1, IDO2, C3orf62, SCAND2P, GK5, PCDHGA6, SLC25A16, ZNF829, MAPKAPK5, XPNPEP3,
INTU, ZNF19, TIGD1, PCBD2, HELB, ANKRD36BP2, CACNB4, DDHD1, FBXL20, BMS1P1, GARRE1, MYO15A, CCDC66, CSPG4P12, RDH16, PCDHGA8, KCTD19, MRPS17P1, C10orf71, AF111168.1, FCRL5, CFAP69, LRRC2, SLC2A11, AGO3,
KIAA1328, BCAS3, ZNF169, MPV17L, INMT, SYNPO2L, AP000769.1, TRMT10B, RNF115, SLC47A2, RRN3P1, RP4-701O16.5, ALPK1, FBXO15, ZNF638, AL354822.1, CTCFL, NPAP1, CENPC, SCAPER, BLOC1S6, FAM241A, VENTX, ITK, TMEM182,
MCTP2, ZNF835, TRMT9B, GBP4, ZNF549, ZNF250, RP11-286N22.8, PIGL, ZNF439, KLHL33, PRSS27, P2RX7, PLEKHD1, TBC1D8B, RP11-226E21.4, CICP27, ZNF701, ACSBG1, CCDC27, GRM6, CHRM5, ADGRE2, RP11-646I6.3, RNFT2, RP11-44F14.1

Transcription factor: ZNF766 (zinc finger protein 766)
